# Lung V2 (HLCA)-ann Level 5-Interstitial Mφ Perivascular

Organism: Homo sapiens
Source: Enrichr library Azimuth 2023
Set type: marker genes of a cell type
Resource: https://azimuth.hubmapconsortium.org/

Genes (9):
- AIF1 (allograft inflammatory factor 1)
- CD14 (CD14 molecule)
- FGL2 (fibrinogen like 2)
- GPR183 (G protein-coupled receptor 183)
- HLA-DPA1 (major histocompatibility complex, class II, DP alpha 1)
- HLA-DPB1 (major histocompatibility complex, class II, DP beta 1)
- MS4A6A (membrane spanning 4-domains A6A)
- RNASE1 (ribonuclease A family member 1, pancreatic)
- RNASE6 (ribonuclease A family member 6)
